Organism: Homo sapiens
Source: Gene Ontology annotations
Aspect: biological process
Evidence codes: IBA biological aspect of ancestor; IDA direct assay; IEA electronic annotation

Genes annotated directly (3):
- B4GALNT2 (beta-1,4-N-acetyl-galactosaminyltransferase 2 (SID blood group)): involved in, IDA PMID:12678917; IDA PMID:14688233; IBA
- EXTL2 (exostosin like glycosyltransferase 2): involved in, IDA PMID:10318803; IEA
- CSGALNACT1 (chondroitin sulfate N-acetylgalactosaminyltransferase 1): involved in, IDA PMID:11514575

GO term: UDP-N-acetylgalactosamine metabolic process
The chemical reactions and pathways involving UDP-N-acetylgalactosamine, a substance composed of N-acetylgalactosamine, a common structural unit of oligosaccharides, in glycosidic linkage with uridine diphosphate.
Identifier: GO:0019276
Synonyms: UDP-N-acetylgalactosamine metabolism
Parent terms: is a amino sugar metabolic process; is a nucleotide-sugar metabolic process
